Transcription factor: MXD1 (MAX dimerization protein 1)
Species: Homo sapiens
Database: ChEA3 tissue library, cervix
Content: genes co-expressed with the factor in samples of this tissue

Co-expressed genes (300):
S100A8, FPR1, CLEC4A, ITGAX, PTPRC, G0S2, GMFG, GCA, THEMIS2, NFKBID, LCP1, NCF2, CLEC7A, ARHGDIB, NAMPTP1, PLEK, S100A12, RNF13, SIRPB1, CSTA, PIK3AP1, HCLS1, CFP, TREM1, LILRB2,
PECAM1, FCGR3A, PTPRE, OSM, PLAUR, EVI2A, NEDD4L, GPR65, NAMPT, SELL, CYTH4, LYN, MNDA, SERPINA1, PHACTR1, LY96, NMI, JAML, BIN2, TNFRSF1B, EVI2B, CARD16, NRBF2, RNASET2, AIF1,
AQP9, CSF3R, CD53, IL1B, NPL, LYZ, HCK, FYB1, CTSS, RASSF2, SRGN, CD14, RPL21P107, TMEM35B, Z97634.3, FCAR, FGL2, P2RY13, PILRA, ARHGAP15, BCL2A1, CKLF-CMTM1, CCR1, CD48, RP11-570L14.1,
RNASE6, CLEC4E, LILRA3, IL1RN, RGS2, IGSF6, CXCL14, TLR2, ALOX5AP, FPR3, ATG3, SLA, CLEC2B, ITGB2, ARHGAP25, IFNGR1, AC096775.2, FCGR3B, TAGAP, FPR2, FCGRT, CXCL5, BCL2L15, ADGRE3, IRF2,
SINHCAFP3, TYROBP, MRPL33, SELENOK, FBXO6, DOCK2, CYTIP, SERPINB9, TMEM71, LST1, LILRA1, MEFV, KCNJ2, CKLF, APBB1IP, LY86, MAFF, GK, LITAF, SS18L2, AC006386.1, AC012005.1, QPCT, KCNJ15, AHDC1,
CSF1R, CD28, PTGS2, CXCL16, ATP5PF, KLRB1, TLR1, LAPTM5, FERMT3, LCP2, CASP4, HSD17B11, CPPED1, HLA-DMA, RUBCNL, CSF2RB, CASP1, CLEC5A, FCER1G, CD163, BMPR1B, TNFSF13B, C3AR1, RP11-231P20.2, CD69,
CTC-539A10.7, RNF149, ST8SIA4, RHOH, GPR132, APOBEC3D, FAM74A4, PSENEN, GVINP1, CLEC4D, NEUROD2, COX16, LRRC69, AC017079.4, MAEA, CD86, CD300E, GNG10, RPS18P12, NPC2, TMEM176A, RASSF5, COMMD6, TBXAS1, C1orf162,
NOP10, AL592183.1, FCGR2B, EAF2, RP11-244J10.1, ANKRD30B, CD58, MS4A6A, GBP2, PNPLA8, LYPD5, LRRC37A7P, LRG1, TMEM50B, CASS4, MMP25, ACSL1, IPCEF1, SDCBP, ACKR2, TANK, C5orf58, CCNH, FCRL2, AL513523.1,
AL513523.2, EIF1B, VSNL1, IL2RG, COXFA4L3, MAN1C1, PRKCB, NLRP3, CD84, NUMB, RP11-588L15.1, RPL36AL, COX17, MANSC1, GPR84, CORO1A, RP11-566K19.12, MYO1F, ATP5MG, PDE4B, MAFB, CD52, CXCR2, JMJD1C, FGF23,
RUNX3, TMSB4XP4, RP11-209M4.1, GIMAP2, MS4A4A, GIMAP7, VSIG4, ANKRD12, XRCC4, RAB8B, FBXO36, ARSK, ST20, AC090498.1, CMTM2, ADAM28, ATAD3C, PROK2, CAMK2B, DYNLT1, GIMAP1, PNRC1, HLA-DRB1, RP11-771F20.1, C9orf72,
TLE4, SCARF1, MS4A7, LYL1, AC073055.2, LPAR4, IL10RA, B2M, IFI30, OSER1, SCAPER, LSM3, PI3, PIK3R5, ABRACL, RP11-745O10.4, GPR183, RPL34P26, AC005480.1, HAVCR2, RESF1, SAMSN1, CYSTM1, RBX1, EREG,
ZNF69, ANKRD62, RP11-864N7.2, CCRL2, RP11-139K1.2, LAMTOR3, LILRA6, TMA7, FAM193A, LPXN, TET2, IQGAP2, CWC25, AMZ2P1, DOCK10, DNAJC15, ZEB2, LILRB1, GLRX, SYTL3, CYP4F8, ZNF90, CPVL, CLVS1, HLA-DPA1
